# autosomal recessive osteopetrosis 4

Organism: Homo sapiens
Source: Rat Genome Database disease ontology annotations
Evidence codes: EXP inferred from experiment; IAGP association of genotype and phenotype; ISS sequence or structural similarity

An osteopetrosis characterized by autosomal recessive inheritance that has material basis in homozygous or compound heterozygous mutation in the CLCN7 gene on chromosome 16p13.

Genes annotated directly (2):
- CLCN7 (Cl-/H+ antiporter 7): EXP from CTD; IAGP from ClinVar; IAGP from OMIM; 10 more
- SSU72 (SSU72 homolog, RNA polymerase II CTD phosphatase): IAGP from ClinVar PMID:25741868

Identifier: DOID:0110944
Synonyms: infantile malignant osteopetrosis 2; OPTB4
Parent terms: is a autosomal recessive disease; is a osteopetrosis
